Organism: Escherichia coli K-12
Source: Gene Ontology annotations
Aspect: molecular function
Evidence codes: IBA biological aspect of ancestor; IDA direct assay; IEA electronic annotation; IMP mutant phenotype

Genes annotated directly (6):
- intE (putative integrase): enables, IBA
- rpoH (RNA polymerase sigma factor RpoH): enables, IDA PMID:9362499
- xerD: enables, IDA PMID:11114887; IDA PMID:8402918; IEA
- intD (putative integrase): enables, IBA
- intR (putative integrase): enables, IBA
- xerC: enables, IDA PMID:11114887; IMP PMID:2254268

Further genes annotated to more specific terms (6):
fimB, fimE, intA, intF, intS, intZ

GO term: site-specific recombinase activity
Catalysis of the formation of new phosphodiester bonds between a pair of short, unique target DNA sequences.
Identifier: GO:0009009
Synonyms: RecA-family recombinase activity
Parent terms: is a integrase activity
Child terms with annotated genes: prophage integrase activity (5); tyrosine-based site-specific recombinase activity (4)
